# abnormal circulating alkaline phosphatase level

Organism: Mus musculus
Source: Mouse Genome Informatics, Mammalian Phenotype annotations of single-gene genotypes
Further genes annotated only to more specific terms: 664

any anomaly in the concentration in the blood of the enzyme which hydrolyzes orthophosphoric monoesters; low levels are seen in cases of hypophosphatasia

Genes whose perturbation gives this phenotype (4):
- Cadps2 (Ca2+-dependent activator protein for secretion 2): Cadps2<em1(IMPC)Rbrc>/Cadps2<em1(IMPC)Rbrc>
- Stc2 (stanniocalcin 2): Stc2<tm1Rred>/Stc2<tm1Rred> PMID:18258678
- Abcb4 (ATP-binding cassette, sub-family B member 4): Abcb4<tm1Bor>/Abcb4<tm1Bor> PMID:8106172
- Calcr (calcitonin receptor): Calcr<em1(IMPC)Rbrc>/Calcr<em1(IMPC)Rbrc>

Identifier: MP:0000202
Synonyms: abnormal circulating ALP levels
Parent terms: is a abnormal circulating enzyme level
Child terms with annotated genes: decreased circulating alkaline phosphatase level (124); increased circulating alkaline phosphatase level (542)
